maturation of 5.8S rRNA
Sus scrofa, Gene Ontology annotations

Any process involved in the maturation of a precursor 5.8S ribosomal RNA (rRNA) molecule into a mature 5.8S rRNA molecule.

Identifier: GO:0000460
Parent terms: is a rRNA processing
Child terms with annotated genes: maturation of 5.8S rRNA from tricistronic rRNA transcript (SSU-rRNA, 5.8S rRNA, LSU-rRNA) (30)
Aspect: biological process
Evidence codes: IBA biological aspect of ancestor; IEA electronic annotation

Genes annotated directly (1):
- MTREX (Mtr4 exosome RNA helicase): involved in, IBA; IEA

Genes annotated directly: involved in, IBA (7):
MPHOSPH6 A0A287BJ29 A0A286ZMZ7 EIF6 C1D LAS1L MAK16

Genes annotated directly: involved in, IEA (5):
- BOP1 (BOP1 ribosomal biogenesis factor)
- ERI1 (exoribonuclease 1)
- EXOSC4 (exosome component 4)
- NOL9 (nucleolar protein 9)
- PRKDC (protein kinase, DNA-activated, catalytic subunit)

Further genes annotated to more specific terms (27):
FCF1, POP1, ERI3, WDR12, A0A8W4FC26, EXOSC3, A0A286ZYG1, EXOSC10, FTSJ3, EXOSC8, ABT1, KRI1, RPS21, URB1, ERI2, A0A287B0X4, NOP9, EXOSC7, NSA2, RRP9, EXOSC2, RRS1, A0A287A5G4, EXOSC9, EXOSC1,
PES1, RPF1
